N106
Homo sapiens, Probes & Drugs

Targets (17):
- BLM (BLM RecQ like helicase): biochemical pActivity 4.5
- HSD17B10 (hydroxysteroid 17-beta dehydrogenase 10): biochemical pActivity 4.5
- HTT (huntingtin): biochemical pActivity 4.9
- HPGD (15-hydroxyprostaglandin dehydrogenase): biochemical pActivity 4.5
- PTK2B (protein tyrosine kinase 2 beta): biochemical pActivity 5.04
- DUSP3 (dual specificity phosphatase 3): biochemical pActivity 5.57
- EIF4H (eukaryotic translation initiation factor 4H): biochemical pActivity 4.9
- FBXO3 (F-box protein 3): biochemical pActivity 4.85
- TP53 (tumor protein p53): biochemical pActivity 4.8
- PTPN7 (protein tyrosine phosphatase non-receptor type 7): biochemical pActivity 5.22
- MAPT (microtubule associated protein tau): biochemical pActivity 5.2
- RORC (RAR related orphan receptor C): biochemical pActivity 4.93
- TSHR (thyroid stimulating hormone receptor): biochemical pActivity 5.4
- ALDH1A1 (aldehyde dehydrogenase 1 family member A1): biochemical pActivity 4.5
- AMPC: biochemical pActivity 4.35
- KDM4E (lysine demethylase 4E): biochemical pActivity 4.5
- POLB (DNA polymerase beta): biochemical pActivity 4.5
